microRNA set: glutamatergic neuron differentiation (GO:1905962)
Species: Mus musculus
Database: miEAA, GO Annotations indirect mature

microRNAs (5):
- mmu-miR-124-3p
- mmu-miR-539-5p
- mmu-miR-327
- mmu-miR-340-5p
- mmu-miR-706
